ZNF716 (zinc finger protein 716)
Homo sapiens, ChEA3 tissue library, lung

Content: genes co-expressed with the factor in samples of this tissue

Co-expressed genes (300):
PLEKHD1, CA5A, OPRD1, RP11-307A17.2, C2orf92, ATP1A4, ASB18, C2orf81, TPH2, SERPINA10, ZNF169, ABHD1, NANOG, DISP2, KCNA7, CFAP107, HINFP, MYOM3, ZNF788P, RP11-551L14.4, LRRD1, ZNF674, CATSPERG, SIGLEC8, ACBD7,
ZNF850, LPAL2, CATSPER2, ZNF383, AS3MT, ABRAXAS1, FAM221A, ZNF506, TSLIG3C, ZKSCAN3, SLC24A2, NIBAN3, NOS2P3, PDE6A, KIR3DX1, MYO15A, SLC2A5, CYB5R5, RP11-111M22.2, ANKLE1, CFAP92, CHST12, CTD-2521M24.4, XKR4, MYCBPAP,
GUSBP3, MTO1, MCF2L2, IGHVII-30-43, ZNF785, LRRC57, NPFFR1, TPRXL, ZNF793, CRACR2A, ZNF713, YWHAQP5, MROH7, ZNF445, LYRM4, RPS6KA5, C5AR2, RAD51D, CCDC30, ZNF556, NLRP12, PKD1L2, GFOD2, SLC25A30, CLLU1,
ZNF200, CCDC122, ZNF273, ZNF157, ZNF527, MGAT4C, RGMA, ZNF385C, SLC13A5, PPP5D1P, CTC-281F24.3, KCNK6, ABHD12B, RNFT2, RASGRP3, RP11-169L17.3, ZNF225, RP11-153I24.5, PNLIPRP1, KIAA2012, ACSM2B, ZBTB8A, MSANTD1, CCDC90B, DMAC2L,
TMEM192, GABRG3, CHRNA7, SLC51A, HECW1, TYRO3, ZNF519, KCNB1, NOS1, EYS, RP11-1016B18.1, CHST6, B3GALT1, LPA, GRIN2B, LRRTM4, GALR1, RP11-153M7.3, A1BG, SFXN2, RP5-1000K24.2, KIF6, TCAF2, ZNF665, PCDHA9,
TERB1, RP11-339B9.1, SLC35E3, SHC4, ZBTB8B, RP11-749H20.3, GABPB2, ZNF670-ZNF695, ASB3, RP11-231P20.2, AC008565.1, LDHAL6CP, LINC02210, AC110926.4, KLHL33, ZNF677, CDH18, CYSLTR1, CDH8, MRPS17P1, RP11-10O17.1, MYLK3, OPA3, MYT1L, GPR82,
UNC13C, RP1L1, ACSL6, GYG2P1, CYP1A2, FAM47E, RP11-308D16.2, ORAI2, XKR9, ZNF99, TRPM3, HAMP, ASPA, C4orf36, TRIM73, GNRHR2, PRDM7, CRYBB2P1, RDH16, POTEC, SGSM1, ZSCAN22, CCL28, HELB, AC008132.13,
MORN3, AL023806.1, SLC7A14, CCDC158, AC008072.1, SPP2, EFCAB3, GLIPR1L2, C15orf40, GPR26, PCDHA4, HLA-L, TSSC2, HERC2P8, HERC2P5, WTIP, ELMOD3, GRAMD4P3, ZNF470, NME7, STOML1, RP11-286N22.8, LINC02898, RIMS2, ZNF419,
CSMD3, SYCP1, ZNF8, ZNF345, RILPL1, HTN1, EFCAB6, ACSM2A, IYD, LRTM3, ZNF208, RP11-402K9.1, LRRC2, DRAXIN, PEX26, VWA5B1, CALN1, RILPL2, TPTE2P2, GADL1, GSG1, CCDC38, SPRYD4, GTF2IP7, ZC3H11D,
OR4A14P, SPATA6L, AP002962.1, RP11-74M13.4, MED9, C17orf75, INO80C, CA6, CYP46A1, RP1-76C18.1, L2HGDH, WNT9B, OR7E94P, SLC26A8, SLC22A25, FRMD1, TBC1D32, SLC4A8, RFTN2, C8orf34, FAM153B, ZNF461, SCAI, SLCO1A2, TCF23,
ARSG, ACOT11, ZNF585B, ZDHHC24, NEGR1, CCDC125, CES3, CTD-2554C21.2, GPALPP1, REXO1L1P, NXNL2, ALG11, TOGARAM2, SLC12A3, KCNG4, FAM227A, KCTD19, PGM5P2, SSTR2, TCTN1, CLN3, LRMDA, ZNF568, CT476828.21, CT476828.5,
SCN11A, ZNF234, EPPIN, C4BPB, TMEM132B, UNC80, HTRA4, ZNF493, RP11-331G2.6, UTS2B, RP11-536C10.3, RP11-192H23.4, RP11-526A4.1, SLC27A5, TAF8, CYP27C1, ZNF891, ZNF766, BTBD19, RHBDL2, RP11-15J10.8, RP1-274L7.4, ZNF396, SCART1, MTRFR
